MP_ABNORMAL_STRIA_VASCULARIS_MORPHOLOGY
Mus musculus, MSigDB 2026.2.Mm, Mammalian Phenotype Ontology

any structural anomaly in the stratified, secretory epithelium which lines the upper part of the cochlear spiral ligament and maintains potassium ion homeostasis in the endolymph; stria vascularis normally consists of marginal, intermediate, and basal cells: basal and marginal cell tight junctions preclude paracellular diffusion into and out of the intrastrial space while basal and intermediate cells secrete into this space potassium ions derived from fibrocytes through gap junctions

Exact source: MP:0000048

Members (44):
Ap3d1, Apoe, Cdh23, Cldn11, Col4a3, Ednrb, Espn, Fas, Fzd4, Gjb6, Grxcr1, Hgf, Kcne1, Kcnj10, Kcnq1, Kit, Lama2, Lrp2, Marveld2, Mcoln3, Mitf, Mpv17, Myo15a, Myo6, Myo7a,
Ndp, Pax2, Polg, Pou1f1, Pou3f4, Pou4f3, S1pr2, Scarb2, Slc12a2, Slc26a4, Slc4a7, Slc7a8, Sod1, Tbx1, Tmc1, Tmprss3, Tspan12, Tyrp1, Wfs1
